CTD Gene-Chemical Interactions
Organism: Homo sapiens
Source: Harmonizome
Chemical-gene interactions curated from literature

## BRL 39924A
Genes: CYP7A1

## prinomastat
Genes: MMP13, MMP2, MMP3, MMP8, SLC22A2

## Phytosterols
Genes: APOE, LTF, TNF

## ETP-45299
Genes: BAD, EIF4EBP1

## tenofovir disoproxil
Genes: CYP2C9, CYP2E1

## flupirtine
Genes: ABCB11, BCL2, CASP2, TIA1

## isopropyl 4-hydroxybenzoate
Genes: ESR1, ESR2, S100G

## fenbuconazole
A racemate comprising equimolar amounts of (R)- and (S)-fenbuconazole. A fungicide used to control a range of diseases including powdery mildew, black rot and scab. (Chemical Entities of Biological Interest Ontology, CHEBI_81762)
Genes: CYP19A1, ESR1, ESR2, NR1I2

## trimazosin
Genes: SLC22A3

## apratastat
Genes: SDC1, SDC4

## stiripentol
Genes: CYP1A2, CYP2C19, CYP3A4

## perilla seed oil
Genes: APOA1, APOA2

## Tegafur
Genes: CDA, CYP2A6, DPYD, SLC22A2, TP53

## saracatinib
Genes: CSK, VDR

## Butaclamol
An organic heteropentacyclic compound that is 2,3,4,4a,8,9,13b,14-octahydro-1H-benzo[6,7]cyclohepta[1,2,3-de]pyrido[2,1-a]isoquinoline substituted at position 3 by both hydroxy and tert-butyl groups. (Chemical Entities of Biological Interest Ontology, CHEBI_73298)
Genes: DRD2

## BRL 41992
Genes: ADRA2A

## cucurbitacin B
A cucurbitacin in which a lanostane skeleton is multi-substituted with hydroxy, methyl and oxo substituents, with unsaturation at positions 5 and 23; a hydroxy function at C-25 is acetylated. (Chemical Entities of Biological Interest Ontology, CHEBI_3941)
Genes: STAT3

## 12-deoxyphorbolphenylacetate-20-acetate
Genes: PRKCA, PRKCB, PRKCD, PRKD1

## methylmercury cysteine
Genes: ABCC2, KYAT1, CTH, SLC22A6, SLC6A14

## Rose Bengal
Genes: ABCB1, CYP19A1, CYP3A4, GSTA3, IYD, UGT1A6

## gigantol
Genes: IL1B, IL6, NOS2, PTGS2, RELA, TNF

## bisabolol
Genes: CYP1A1

## BRL 44408
Genes: ADRA2A, IFNG, IL1A, IL1B, IL2, TNF

## miltefosine
A phospholipid that is the hexadecyl monoester of phosphocholine. (Chemical Entities of Biological Interest Ontology, CHEBI_75283)
Genes: ABCB1

## lead chromate
Genes: XRCC1

## 1,2-bis-N-cytisinylethane
Genes: CHRNA3, CHRNB2, CHRNB4

## octyl gallate
A gallate ester obtained by condensation of the carboxy group of gallic acid with the hydroxy group of octanol. (Chemical Entities of Biological Interest Ontology, CHEBI_83631)
Genes: BAX, BCL2, CASP3, CAT

## clorophene
Genes: ESR1

## methysticin
A 2-pyranone that has formula C15H14O5. (Chemical Entities of Biological Interest Ontology, CHEBI_6895)
Genes: AHR, CYP1A1, CYP2C19, CYP2C9

## milbemycin
Genes: ABCB1, ABCG2

